# ARMCX2

Organism: Homo sapiens
Source: miEAA, NPInter mature

microRNAs (50):
hsa-miR-410-3p, hsa-miR-26b-3p, hsa-miR-374a-3p, hsa-miR-9-3p, hsa-miR-30a-3p, hsa-miR-1287-5p, hsa-miR-30e-3p, hsa-miR-1297, hsa-miR-1267, hsa-miR-331-3p, hsa-miR-4465, hsa-miR-26a-2-3p, hsa-miR-1261, hsa-miR-3165, hsa-miR-924, hsa-miR-1322, hsa-miR-511-5p, hsa-miR-363-3p, hsa-miR-105-3p, hsa-miR-346, hsa-miR-16-1-3p, hsa-miR-6835-3p, hsa-miR-7-1-3p, hsa-miR-4261, hsa-miR-223-3p,
hsa-miR-579-3p, hsa-miR-549a-3p, hsa-miR-573, hsa-miR-4294, hsa-miR-1264, hsa-miR-300, hsa-miR-488-3p, hsa-miR-498-5p, hsa-miR-577, hsa-miR-381-3p, hsa-miR-1272, hsa-miR-219a-1-3p, hsa-miR-224-3p, hsa-miR-7-2-3p, hsa-miR-10a-3p, hsa-miR-133b, hsa-miR-412-3p, hsa-miR-494-3p, hsa-miR-891b, hsa-miR-485-3p, hsa-miR-665, hsa-miR-3138, hsa-miR-653-5p, hsa-miR-466, hsa-miR-4272
